microRNA set: ACUCGUG
Species: Homo sapiens
Database: miEAA, miRBase Seed family mature

microRNAs (1):
- hsa-miR-4636
